GO term: regulation of microtubule-based movement
Species: Xenopus tropicalis
Database: Gene Ontology annotations
Description: Any process that modulates the rate, frequency, or extent of microtubule-based movement, the movement of organelles, other microtubules and other particles along microtubules, mediated by motor proteins.
Identifier: GO:0060632
Parent terms: is a regulation of microtubule-based process
Regulates: regulates microtubule-based movement
Child terms with annotated genes: regulation of cilium movement (10); regulation of organelle transport along microtubule (1)
Aspect: biological process
Evidence codes: IBA biological aspect of ancestor

Genes annotated directly (3):
- map2 (microtubule associated protein 2): involved in, IBA
- map4 (microtubule associated protein 4): involved in, IBA
- mapt (microtubule associated protein tau): involved in, IBA

Further genes annotated to more specific terms (11):
borcs5 cfap20 cfap206 cfap298 cfap69 cyb5d1 drc1 drc2 gas2l2 tacr1 tacr3
